# GOBP_NUCLEOTIDE_METABOLIC_PROCESS

Organism: Homo sapiens
Source: MSigDB 2026.2.Hs, GO biological process

nucleotide metabolic process

Members (473):
FLAD1, NNMT, NCOR1, APP, TP53, PGAM1, MT-ND4L, MTOR, NTSR1, ADSL, ATP5MC2, ATP5MG, ABHD14B, NTHL1, NME3, NADK, ATP5F1E, NDUFS1, ITPA, ASPDH, UCK1, FOXK1, PDE7A, MT-ND1, ENO1,
PGLS, ATP5PD, SMUG1, GNAI3, NME1, OGT, NDUFB10, ATP5PO, LRRK2, HIF1A, MYH8, DNAJC30, LDHC, IDO2, PDE9A, PARP14, NPPA, PFKL, UCP2, EIF6, PID1, GOT2, NNT, NT5M, BEND3,
GCKR, NT5C1A, PDE2A, GMPR, UCHL1, PDE4A, MAGI3, NMNAT3, PRPS2, PRPS1, MDH1B, JMJD8, NUDT4B, CDADC1, ANTKMT, PRKAA1, TKT, NME2, ENTPD1, ADCY5, DHODH, RPIA, EFL1, IGF1, SULT1C3,
CARTPT, SDHB, XDH, GUCA1ANB-GUCA1A, GIT1, ADCY2, MPP1, SHPK, CTPS1, NT5C2, NOCT, NMRK2, BAD, ATP5PB, ENO4, NPPB, NDUFA8, ADA, PDE4D, TPI1, ADCY1, TALDO1, ATP5MJ, SLC2A6, TIGAR,
ALDOC, NUDT16, PPP2CA, GUCY2C, SLC4A4, ACMSD, NME9, SLC25A13, FHIT, GUK1, ZBTB7A, HNF1A, STOML2, ENO2, NADK2, PDE4C, ATP5MK, HSPA8, PRPSAP2, GUCY1A2, NEIL1, PFKP, MIMS2, SULT2B1, AMPD3,
NDUFC1, KMO, TYMP, NEIL2, PDE10A, SLC22A13, RAB23, NMNAT2, TPST1, RHOQ, OLA1, PSEN1, ADSS2, LACC1, MYH7, ENTPD6, MT-ND3, PTHLH, NDUFA1, NDUFA13, RD3, PAICS, GDA, NUDT15, PRKAG2,
DCK, NDUFS2, NME6, FMO2, NADSYN1, SDHD, NT5C3A, MACROH2A1, P2RX7, ENO3, FIGNL1, MIR675, PGAM4, QPRT, NDUFS5, ALDH1L1, NDUFB2, SARM1, GOT1, UCK2, SULT1A3, RPEL1, SRC, ADSS1, NUDT18,
ATP5MC3, SLC25A12, PGM1, AK1, ATP5MC1, HDAC4, REXO2, ATIC, CARD11, GARS1, NDUFA2, DERA, HK2, ATP5F1C, ADCY9, NUDT2, GPD2, IDO1, PRKACA, MT-ND4, ME2, ADNP, PGAM2, H6PD, DLG2,
SLC4A7, ACTN3, NDUFAB1, PC, NAMPT, ATP5MF, GAPDHS, ARNT, GUCY2D, ACP3, ACACB, TGFB1, GUCY1A1, SIRT6, UCKL1, PDE5A, ENTPD5, PAPSS2, NDUFA9, NME5, DPYD, HK1, STAT3, MYH6, DCTPP1,
NME7, UPP1, GCK, ENPP1, NDUFB9, NT5C, HK3, SLC25A11, APRT, TK1, NUDT12, MT-ATP8, G6PD, KYNU, GPD1L, ATP5IF1, MDH2, ATP5ME, PFKFB4, SLC25A22, PFKFB3, ME1, HKDC1, INSR, NDUFS8,
MLXIPL, CASK, CTNS, SLC25A18, PFKFB1, NPR2, ENTPD7, PKLR, ATP6V1B1, PDE1A, GNAT1, ADCY10, SAMHD1, NOX1, NDUFB6, MT-ND6, AK4, RBKS, DLG1, NT5DC4, PDE8B, FLCN, SULT1A2, ATP5F1EP2, ACO1,
ATP5F1A, AMPD1, SHMT1, NT5E, NME4, NDUFB7, ENPP3, ALDH1L2, PRKAA2, PDE8A, NDUFB8, IL4, OGG1, GUCY1B1, GIMAP7, TPST2, MYH3, COX11, DGUOK, PRPS1L1, ALDOB, VCP, BPNT1, NDUFA6, PFAS,
UNG, PNP, OPA1, GUCA2B, RRM2B, NUDT17, DCTD, TMSB4X, ATP1B1, NPPC, NUDT3, TJP2, HPRT1, RFK, PAPSS1, SULT1C4, TAFAZZIN, RRM2, LDHA, NDUFS6, KARS1, PFKFB2, PDE4B, AFMID, GPI,
IDH1, UPB1, NMRK1, GMPS, NUPR1, MDH1, IMPDH2, AK9, NPR1, NDUFB5, PGK2, NDUFB1, NMNAT1, ADK, GMPR2, TK2, SULT1A1, DNM1L, NUDT11, HAAO, ATP1A2, UPP2, NDUFA12, AK3, PKM,
CAD, NDUFA11, SPHK2, NUDT10, ATP6V1A, IDH2, ADCY8, PDE7B, RRM1, ADCY4, NUDT4, SULT1A4, NDUFC2, MTHFD1, NDUFA10, CTPS2, HSPA1A, CMPK2, PARP1, ATP5MGL, GTPBP1, LINC03106, NDUFS7, FBP1, CBFA2T3,
RPTOR, ATP5F1B, UMPS, PRKAG3, EP300, NT5C1B, TREM2, ATP6V0C, MAP2K1, FOXK2, PRPSAP1, PARG, NDUFB4, DPYS, PFKM, RAN, FIS1, VPS9D1, ADCY7, PRKN, NDUFV2, STING1, PGK1, DNPH1, IFNG,
HSPA1B, PRKAG1, ALDOA, RUNDC3A, ATP5F1D, NDUFB11, NDUFS4, ABCC6, DTYMK, PGD, PPAT, PPARA, ADCY3, ADCYAP1R1, EPHA2, NAXD, SULT1B1, NDUFV1, PINK1, MYH4, LDHB, PTH, TDG, BPGM, NDUFA5,
GUCA1A, NDUFB3, CDA, AMPD2, ADCY6, MT-ND2, GAPDH, NAPRT, MFN1, NUDT5, EDNRB, UPRT, CMPK1, MLST8, CNP, SDHC, TRIM63, ADPGK, ENTPD4, CLPX, SULT1E1, SULT2A1, HINT1, GART, NDUFS3,
ATP5PF, NDUFA7, GUCY2F, ARL2, AK2, NDUFV3, ATP6V1B2, IMPDH1, AK5, MBD4, DUT, SDHA, PRXL2C, MT-ATP6, INS, NAXE, MT-ND5, RPE, ATPSCKMT, TYMS, TSPO, NDUFA3, ZBTB20

Exact source: GO:0009117
